Kinase: SBK (SH3 domain binding kinase 1)
Species: Homo sapiens
Database: KEA3, The Kinase Library library
Content: substrates predicted from peptide-array kinase motifs

Predicted substrates (740):
SLC7A6OS, ULK1, PRUNE2, UBR4, BAIAP3, SH3RF1, SON, SNPH, VANGL1, SMARCC1, PTGER4, ARHGAP11A, SPEN, ZBTB38, TREX1, NHSL3, THUMPD1, LATS2, APTX, SNX3, CASS4, SYNPO, REV1, TNFAIP3, GARRE1,
TMEM40, CDK17, ZNF574, TMEM163, PHLDB2, GPBP1L1, NCOR1, PRKAR2B, CLIP1, PAK4, SVIL, CABLES1, SMCR8, CDKN1B, CHD1, ETV1, DLC1, IQCE, TMEM131, JPH1, MOCS3, WNK4, GABRB3, RAD21, GABRB1,
KLHL11, NAV2, ORAI1, TAF15, PPP1R13L, NSUN2, SRRM2, ELF4, KATNA1, ZNF687, MYCBP2, SLC2A4, ARHGEF2, STIM2, CTNND1, ARHGEF26, ALDH3A2, PRRG4, SLCO4A1, HEATR6, TFAP2C, R3HDM1, WBP1, PHRF1, AGTPBP1,
SYTL1, SAP30, GPR174, MYO18A, FAM161A, JAKMIP3, EIF2S1, TESPA1, PHLPP1, CCAR2, NLGN2, SUN2, NCOA1, ARHGAP6, PROX1, SPP2, CRTC1, PLEKHG3, TNIK, ARHGAP23, ANAPC1, RPGR, APOBEC3G, TENT2, PAN3,
NELFE, TRIM2, STK11IP, PLRG1, STRADA, HSPB1, CHERP, RPS6KA4, SARM1, SHROOM1, GRHL3, MATR3, SIPA1L2, CACNA1H, CAMSAP1, RIN1, POLR3C, SLC38A12, KMT2B, PRPF38A, IFT43, SACK1G, DPH7, EIF3A, SMN1,
FAF1, CTDP1, PHETA1, NKD1, RUVBL2, RPL15, TTN, DDX20, FBP1, DCP1A, PAPOLA, PCNX1, KCNK3, IWS1, CDKN1A, FILIP1L, WDR4, DVL2, CGNL1, BRAF, COL17A1, HIVEP1, BAHCC1, SH2B3, ATRX,
PRR5, CDC42EP3, SNX2, PRR36, SLC25A12, RECQL4, MTSS1, EPB41L1, SYNM, ANKRD34A, MPHOSPH9, PPP1R1A, WDFY3, FLCN, ALDH1A3, PLK4, JAKMIP1, FMNL1, KCNK2, AKAP12, PATJ, PNPLA7, TAL1, GRIN1, TBC1D30,
RBM12B, SRGAP1, CECR2, LDB1, ZC3H13, NOTCH2, MMP14, SYMPK, PPP1R1B, ZBTB21, CHD8, PKD2, MPZ, NADK, GEMIN2, ZNF337, KATNIP, PPP1R17, KCNN3, MTCL1, TUSC2, ITPRID2, TFAP2E, REPS1, PARP10,
UTP18, ZMYM3, NCBP1, IER2, RCSD1, AICDA, PIKFYVE, EMD, MARCHF7, FBXW7, SLC45A4, RBM20, PANK2, MFAP3L, THOC2, CREBZF, ZC3H14, LIN9, MAST2, CAMSAP3, CLN3, RASD2, GYS1, RRP1B, TBX21,
MAP3K1, MLXIPL, KDM3A, URB1, IRF2BP1, NUMA1, SH2B2, PPFIBP1, DEPDC5, ATP2B1, PLN, ARVCF, MRPL34, BUD13, DNMBP, EFNB2, CDK11B, IRS1, ANKRD34B, CEP128, RIPK1, CLEC2L, LRRC1, SACK1H, ZFYVE16,
ITGA6, CARD10, HSPB6, PRKD1, RARG, CACNA1D, STX4, CHD1L, SRMS, RBM26, CLK3, TJP3, ARID1B, SOX9, MAP1S, PROSER2, ARHGEF5, BMAL1, ZC3H12A, APC, ARHGAP27, CRACDL, CCDC34, ANK1, CUX1,
NHSL1, FLII, GAK, PIMREG, CASP9, BCL3, PFKFB3, REXO1, WAC, PTPRF, CEP170B, SLC9A1, SCARF2, SNX11, PPP1R1C, XIRP1, PLCB3, MYOM3, HSD17B11, EPS8L2, GIGYF1, COG3, PPP1R18, RASSF1, TBC1D1,
SPOP, RUFY1, KLF3, HCFC2, CAMK2D, GTF2I, SARAF, ZNF318, NPLOC4, DMWD, EPS8L3, FOXP1, NAV3, MICALL1, FGD1, TRPM7, RPH3A, USP8, SRCAP, ARHGAP30, ASH1L, HNRNPU, CAVIN1, CDK13, GPR137C,
PFKFB2, HIVEP2, PRICKLE3, CDCA2, CD244, MARK4, CEP135, INPP5E, AUTS2, RBBP6, PROB1, AHDC1, IKZF2, APOBEC3B, MORC3, PRR12, PIK3R5, LILRB3, SCRIB, ATXN2, GRIN2B, MISP, PAPOLG, SENP7, SPECC1,
SMN2, PBRM1, PHF2, EXO1, CGB8, TOP2A, PPP1R3A, MIDEAS, ERRFI1, CCDC6, TNFRSF11A, MACF1, DUSP7, WDR37, GPATCH2, ARHGAP21, PTPN14, LEMD2, CGB5, MED14, TRIM33, PLCL1, DCX, CDKL5, BRSK1,
SECISBP2L, ATF7-NPFF, CDK11A, FAM117B, CBARP, KMT2A, ZNF212, POLR2B, SETD1A, SCAF1, RBM27, PIANP, RIMS1, LARP1, BHLHE40, PDE3A, SRRM1, FRY, PCNX3, ALPK3, LYAR, CENPA, MAP3K2, CAMK2B, DAB2IP,
MYO9A, EVL, FASN, NFRKB, HELZ, TBC1D9, FRMPD3, CD163L1, EHBP1, GLCCI1, CDK12, TP53BP1, DNAJB2, IRF2BP2, LIN37, RAPGEFL1, CDC25C, SAMSN1, BTBD7, RNF169, ZBTB46, KAT6A, CNOT12, LYL1, TLK1,
FAM117A, NCOA7, SIPA1L1, FAM171A1, PRP4K, CDC42EP1, PITPNM3, INO80E, SHANK1, RBM15, PLEKHG1, MSX1, DOT1L, CD22, DGKZ, SAP30L, ITSN1, PHC3, HR, JPT1, RABEP1, EZHIP, PABIR1, PHLDB1, LHX2,
NFATC4, SCML4, TRPS1, UBAC1, NOVA2, ETS1, AKAP17A, PARD3B, PPFIBP2, MYD88, THRAP3, TPH1, MBOAT2, FNBP4, PHF3, NCOA3, PI4KB, PPP1R3D, LDB3, WWC2, IRF2BPL, ANKS1A, KNL1, MB21D2, RHBDF2,
NAIP, TJP2, CROCC, PRXL2B, RSRC2, ERBB2, TFAP2B, IP6K1, EP300, RTN4, DESI1, SFT2D1, PCDH10, ZFP91, DRD3, BOD1L1, TROAP, PRKAG3, PARP8, PLEC, ATXN1, ZFP36, KDM2B, WNK1, ATN1,
CGB3, MTSS2, SPEG, SNX12, FCHO1, TRIM3, CTSD, SMTN, ZNF516, URI1, MVD, KMT2C, TRIM17, PRCC, FNIP1, MLLT6, MCOLN2, MAP4K5, AVPR2, GTSE1, SNX1, RARA, GRN, UBXN4, LYST,
EPB41L2, MLPH, RIPOR2, ABLIM1, CTNND2, APBA3, CDC25A, RUNDC3A, LEMD3, KMT2E, PSMB4, NFATC2, SLC8B1, ERCC6L2, PLEKHA4, MAP3K4, DYNC1LI1, RSBN1, RUNX3, FRYL, DTL, NCOR2, PHLPP2, REM2, BAHD1,
ITPKB, KCNN2, MYLK2, SNX4, MCM8, CDK9, PHF1, TCOF1, ZBTB35, POLDIP3, AKAP13, TLE2, PNISR, TRIP12, FGFR3, BAZ2A, MICAL3, ATXN7L2, DENND4A, HLA-A, CLASRP, NAB2, SHKBP1, SASH3, PPIP5K2,
ZFP36L2, SCX, SNRK, ZC3H3, HERC2, KCNQ1, TBC1D14, SMARCAD1, NKD2, TBC1D4, MTCH1, MPIG6B, ASAP3, CSF1, SMC5, PPM1H, SKI, PTCH1, ARHGAP39, EOMES, CEP131, SOBP, MINDY4, ORC1, CEP78,
MAST4, SHROOM3, PIK3AP1, ZFPM1, TP63, SAXO6, TRA2B, PDE3B, ZNF638, TNNI3, AFF4, PPP2R5C, GAS2L1, BRCA1, PPIG, TEX2, SETD2, STAR, YLPM1, PHACTR2, SPG11, SLC6A15, NEURL4, AFTPH, USP34,
NHS, OCIAD1, ATF7, AQP2, SNTA1, KANK1, PTPDC1, MIIP, FOXO1, ASXL2, IFIH1, TNRC6B, TRPM2, OBSCN, NOXA1, MYO1E, KCNK9, SMCHD1, LRFN4, KIAA1614, ATL2, TRA2A, GPR161, BAZ1A, RTKN,
EMSY, INAVA, SHANK3, KALRN, HUWE1, CDK18, PRDM2, ZNF106, SYN1, TOMM34, HECW2, DGAT1, SCAMP3, SENP2, RASAL3, UNKL, TRERF1, NUP210, DNAJB6, ATG9A, CENPC, BRSK2, MAD2L1BP, NCK1, KIF23,
CYS1, TRAPPC14, MIER1, ARID5B, ARHGAP32, SACK1E, RALGAPA2, SMARCC2, CTR9, LMO7, EXPH5, NAV1, PCM1, BRD1, TVP23B, DISP2, KIF26B, REM1, FERMT3, UBR5, HS1BP3, ERBIN, SEMA6B, MS4A1, DUSP9,
ATOSB, GRAMD1B, SYNE1, SUCO, PRDM1, ILDR1, PKMYT1, EIF4ENIF1, IRF8, KCNH2, SP100, SSB, XRCC1, PLEKHG2, TAGAP, PARD3, SHANK2, DST, RBM34, CCDC80, POLM, MAP2, MYRF, SCLT1, NISCH,
TASOR, GPSM2, SYNPO2L, GPBP1, MYO9B, CDC26, ZC3H18, MEPCE, GPATCH8, OSBPL5, EEF1G, GOLGA5, BAIAP2L2, PDLIM4, TFAP2A
